Disease: autosomal dominant preaxial polydactyly-upperback hypertrichosis syndrome
Species: Homo sapiens
Database: GenCC gene-disease validity submissions
Identifier: MONDO:0018777

Genes (1):
- SHH (sonic hedgehog signaling molecule): supportive (autosomal dominant, Orphanet) PMID:25782671
